ICD10:I2
Homo sapiens, DISEASES (Jensen lab), knowledge channel; confidence from 1 to 5

Genes annotated directly: confidence 5, MedlinePlus (10):
- ACVRL1 (activin A receptor like type 1)
- BMPR1B (bone morphogenetic protein receptor type 1B)
- BMPR2 (bone morphogenetic protein receptor type 2)
- CAV1 (caveolin 1)
- CBLN2 (cerebellin 2 precursor)
- EIF2AK4 (eukaryotic translation initiation factor 2 alpha kinase 4)
- ENG (endoglin)
- KCNA5 (potassium voltage-gated channel subfamily A member 5)
- KCNK3 (potassium two pore domain channel subfamily K member 3)
- SMAD9 (SMAD family member 9)
